# Ciliated cell, Nasal epithelium

Organism: Homo sapiens
Source: CellMarker 2.0
Tissue: Nasal epithelium
Condition: normal

Marker genes (1):
- MUC8 (mucin 8): experiment (PMID 15799579)

Cell Ontology: CL:0000064
Papers: MUC8 as a ciliated cell marker in human nasal epithelium. Acta oto-laryngologica 2005 (PMID 15799579)
